Organism: Homo sapiens
Source: Enrichr library Rare Diseases AutoRIF Gene Lists
Set type: genes associated with a disease
Resource: https://amp.pharm.mssm.edu/geneshot/

Genes (76):
- ABHD12 (abhydrolase domain containing 12, lysophospholipase)
- AGK (acylglycerol kinase)
- ATP6V0A2 (ATPase H+ transporting V0 subunit a2)
- CA1 (carbonic anhydrase 1)
- CCS (copper chaperone for superoxide dismutase)
- CHML (CHM like Rab escort protein)
- CHRM3 (cholinergic receptor muscarinic 3)
- CLPB (ClpB family mitochondrial disaggregase)
- COL18A1 (collagen type XVIII alpha 1 chain)
- COL4A5 (collagen type IV alpha 5 chain)
- COL4A6 (collagen type IV alpha 6 chain)
- CRYAA (crystallin alpha A)
- CRYBA4 (crystallin beta A4)
- CRYBB1 (crystallin beta B1)
- CRYBB2 (crystallin beta B2)
- CRYBB3 (crystallin beta B3)
- CRYGD (crystallin gamma D)
- CTDP1 (CTD phosphatase 1)
- EPG5 (ectopic P-granules 5 autophagy tethering factor)
- EPHA2 (EPH receptor A2)
- ERCC2 (ERCC excision repair 2, TFIIH core complex helicase subunit)
- FBXL4 (F-box and leucine rich repeat protein 4)
- FGFR1 (fibroblast growth factor receptor 1)
- FGFR2 (fibroblast growth factor receptor 2)
- FGFR3 (fibroblast growth factor receptor 3)
- FOXE3 (forkhead box E3)
- FYCO1 (FYVE and coiled-coil domain autophagy adaptor 1)
- GALE (UDP-galactose-4-epimerase)
- GALK1 (galactokinase 1)
- GALT (galactose-1-phosphate uridylyltransferase)
- GBA2 (glucosylceramidase beta 2)
- GCNT2 (glucosaminyl (N-acetyl) transferase 2 (I blood group))
- GFER (growth factor, augmenter of liver regeneration)
- GJA3 (gap junction protein alpha 3)
- GJA8 (gap junction protein alpha 8)
- GJB2 (gap junction protein beta 2)
- GORAB (golgin, RAB6 interacting)
- GREM2 (gremlin 2, DAN family BMP antagonist)
- HMX1 (H6 family homeobox 1)
- HP (haptoglobin)
- HSF4 (heat shock transcription factor 4)
- HYCC1 (hyccin PI4KA lipid kinase complex subunit 1)
- INPP5K (inositol polyphosphate-5-phosphatase K)
- ITGB6 (integrin subunit beta 6)
- LGALS3 (galectin 3)
- LIM2 (lens intrinsic membrane protein 2)
- MIP (major intrinsic protein of lens fiber)
- MSX2 (msh homeobox 2)
- MTOR (mechanistic target of rapamycin kinase)
- OPN3 (opsin 3)
- P4HA1 (prolyl 4-hydroxylase subunit alpha 1)
- PAX6 (paired box 6)
- PIP (prolactin induced protein)
- PITX3 (paired like homeodomain 3)
- PYCR1 (pyrroline-5-carboxylate reductase 1)
- RAB18 (RAB18, member RAS oncogene family)
- RAB3GAP1 (RAB3 GTPase activating protein catalytic subunit 1)
- RAB3GAP2 (RAB3 GTPase activating non-catalytic protein subunit 2)
- RGS6 (regulator of G protein signaling 6)
- RGS7 (regulator of G protein signaling 7)
- SERAC1 (serine active site containing 1)
- SIL1 (SIL1 nucleotide exchange factor)
- SIPA1L3 (signal induced proliferation associated 1 like 3)
- SLC33A1 (solute carrier family 33 member 1)
- SLC4A11 (solute carrier family 4 member 11)
- SNX14 (sorting nexin 14)
- SPG11 (SPG11 vesicle trafficking associated, spatacsin)
- SPG21 (SPG21 abhydrolase domain containing, maspardin)
- SPG7 (SPG7 matrix AAA peptidase subunit, paraplegin)
- TBC1D20 (TBC1 domain family member 20)
- TDRD7 (tudor domain containing 7)
- TECPR2 (tectonin beta-propeller repeat containing 2)
- TWIST1 (twist family bHLH transcription factor 1)
- WDR45 (WD repeat domain 45)
- WFS1 (wolframin ER transmembrane glycoprotein)
- ZFYVE26 (zinc finger FYVE-type containing 26)

Gene set: Cataract autosomal recessive congenital 2
